# Tumoral Calcinosis

Organism: Homo sapiens
Source: Harmonizome dataset DisGeNET Gene-Disease Associations
Set type: disease
Association: gene-disease associations curated from genetic association studies
Measurement: genetic association by data aggregation from genome-wide association and other genetic association studies

Genes (50):
AHSG, ALPL, BGLAP, C6, CASP3, CCL2, CHSY3, COL18A1, COL1A1, CTC1, DMD, EPO, FCGR1A, FGF23, GALNT3, GLUD1, IL18, IL1A, IL1B, IL6, ITGB1, ITGB2, JAK2, KL, LCN2,
LSP1, LY86, MEPE, MMP2, MMP9, MTG1, NOTCH1, PDGFB, PDGFRB, POMC, PTH, PTPN6, PYCARD, RIPK3, SAMD9, SLC20A2, SLC22A6, SNAI2, SPN, SPP1, TGFB1, TIMP1, TIMP2, TP53, XPR1

Link: https://www.disgenet.org/browser/0/1/0/C0263628
